muscular septum morphogenesis (GO:0003150)
Mus musculus, miEAA, GO Annotations indirect mature

microRNAs (29):
- mmu-miR-344e-3p
- mmu-miR-669c-3p
- mmu-miR-362-3p
- mmu-miR-17-5p
- mmu-miR-297a-5p
- mmu-miR-106b-5p
- mmu-miR-20a-5p
- mmu-miR-340-5p
- mmu-miR-466q
- mmu-let-7b-5p
- mmu-miR-466f-3p
- mmu-miR-21a-5p
- mmu-miR-467f
- mmu-miR-3095-3p
- mmu-miR-544-5p
- mmu-miR-1199-5p
- mmu-miR-223-3p
- mmu-miR-3069-3p
- mmu-miR-669e-5p
- mmu-miR-410-3p
- mmu-miR-9-5p
- mmu-miR-183-5p
- mmu-miR-378a-3p
- mmu-miR-181a-5p
- mmu-miR-7b-5p
- mmu-miR-329-3p
- mmu-miR-344d-3p
- mmu-miR-370-3p
- mmu-miR-3059-5p
